Organism: Gallus gallus
Source: Gene Ontology annotations
Aspect: biological process
Evidence codes: IBA biological aspect of ancestor

Genes annotated directly (1):
- HID1 (HID1 domain containing): involved in, IBA

Further genes annotated to more specific terms (2):
PTPRN, SNX19

GO term: secretory granule maturation
Steps required to transform an immature secretory vesicle into a mature secretory vesicle. Typically proceeds through homotypic membrane fusion and membrane remodeling.
Identifier: GO:0061792
Parent terms: is a secretory granule organization; is a anatomical structure maturation
Child terms with annotated genes: dense core granule maturation (2)
